Organism: Canis lupus familiaris
Source: Gene Ontology annotations
Aspect: molecular function
Evidence codes: IEA electronic annotation

Genes annotated directly (1):
- LDHD: enables, IEA

GO term: (2R)-2-hydroxycarboxylate dehydrogenase activity
Catalysis of the activity: a (2R)-2-hydroxycarboxylate + FAD + H+ = a 2-oxocarboxylate + FADH2.
Identifier: GO:0140174
Parent terms: is a (2R)-oxo-acid reductase activity
